GOCC_CUL5_RING_UBIQUITIN_LIGASE_COMPLEX
Homo sapiens, MSigDB 2026.2.Hs, GO cellular component

Cul5-RING ubiquitin ligase complex

Exact source: GO:0031466

Members (23):
ASB4, SPSB3, KLHDC1, RAB40A, PCMTD1, ELOB, ANKRD9, RAB40C, ASB7, RNF7, ASB16, LRRC41, SOCS7, ASB15, ASB11, SOCS2, ELOC, ARIH2, ASB18, LRRC58, CUL5, RBX1, ASB9
